Organism: Homo sapiens
Source: miEAA, NPInter mature

microRNAs (1):
- hsa-miR-106a-3p

microRNA set: RP11-258A12.3
